# TCF4 (transcription factor 4)

Organism: Homo sapiens
Source: ChEA3 tissue library, heart
Content: genes co-expressed with the factor in samples of this tissue

Co-expressed genes (300):
CNOT6L, CALCRL, BMPR2, NFIB, PREX2, HECW2, RBMS3, PHC3, ST8SIA4, RFTN2, EMCN, ATRX, CARD8, PLCB1, SENP7, HOOK3, MGAT4A, UTRN, LPP, BDP1, PHACTR2, DDX60L, FCHO2, PARP14, SULT1B1,
FGD4, MYCT1, YTHDC2, PDS5B, AGO3, N4BP2L2, PIK3CA, DOCK9, ST8SIA6, TMOD2, STK3, CD93, KMT2E, RAPGEF5, ELK4, SCAF11, PTPRB, ARHGAP29, MKLN1, TAS2R20, AEBP2, ARID4A, GVINP1, NR5A2, RGR,
ZNF562, LNPEP, ZC3H12C, RAPGEF2, MAP3K2, FOXN2, NUFIP2, VCPIP1, ZBTB8A, USP8, INSYN2A, ASB3, LRRTM2, DGKE, CHD9, TAS2R31, ATAD2B, ZFYVE16, KLF12, RUFY3, CEP112, NPHP3, MYO9A, SETX, OR11A1,
OPHN1, ARFGEF1, RNF138P1, ERG, RP5-1049G16.4, SLC12A2, DDX60, SYCP2, CLK4, AC092881.1, EFCAB14, STYX, CRYBG3, POU5F2, VPS13C, BRD10, TACC1, GPALPP1, SWT1, TMEM212, NAA16, PAN3, DGKH, LRRC57, SNX13,
RP11-693N9.2, LRCH1, RAB33B, RICTOR, DENND4C, XIAP, ARID4B, FOXO1, GLCE, CDKAL1, NKTR, CENPC, UBN2, CEP350, ZNF451, SLK, NFIA, AGBL3, CBX5P1, CCDC50, PLXNC1, MYCBP2, AKAP9, ZNF585B, WASHC4,
SOS1, RNF180, TRMT10B, TMEM106B, LDB2, SNTB2, RDX, FNIP1, EEA1, RAB30, HTN3, TM4SF18, SUMO4, CADPS2, RANBP2, RUFY2, CCDC186, SMAD5, ZBTB44, LATS1, SECISBP2L, ZBTB25, RNF19A, TAS2R14, FAT4,
CCDC122, FAM135A, CCNH, APC, LTN1, BLTP1, TASOR, PURA, PDE10A, ZNF26, SMC5, VPS54, RNF133, ZNF430, CNTLN, GJA1P1, APPL1, PLD1, ASH1L, PIK3CG, MLH3, BTBD7, POLK, NOSTRIN, RALGAPA2,
THUMPD1, GCFC2, RAPGEF6, ARL15, ITGA1, WDFY3, GOLGA6L22, TCEANC2, SHOC1, SRBD1, SETDB2, ZNF619, GDAP2, RORA, PLEKHG1, TRPM7, WHAMMP2, ABCC9, CCDC144BP, AKAP11, ATM, MAP2, ZFP14, PLEKHA3, MPDZ,
ATP5MGL, RSBN1, MACF1, CACUL1, MAPK6P3, ARHGAP5, KRABD5, ARHGEF12, ZBED6, SMAD2, TNRC6B, UBR1, ZNF559, RP11-211A18.2, ZKSCAN3, INO80D, MBD5, SPATA6, ZBTB10, C3orf70, ZNF407, TAS2R18P, OMG, ZNF507, RBM27,
KCNG4, CDK17, ZNF527, ITGA6, ANKRD36C, RASA2, BBIP1, REV3L, PGBD2, ARL5A, MORC3, CCDC68, AHCTF1, MTMR10, FRYL, COG5, HERC1, PECAM1, SCD5, CDH5, C8orf44, KCNJ6, HCFC2, PTPRG, HECTD1,
TBC1D8B, MAN1A2, ARHGAP12, SYNE2, TMCC3, LIFR, RASSF9, ZNF726, BIRC6, CLN5, SPTBN1, ZNF568, CD2AP, KRIT1, KLRD1, PPIAL4G, HLA-V, SP4, ANKRD36, QTMAN, ICE2, MTMR9, PTAR1, CAV1, RP11-791G16.2,
GK5, LIN7C, SLC9C1, FLT1, USP45, RP11-99A14.1, VPS13B, TMEM33, RP11-536C10.3, STAM2, ZNF782, TBL1XR1, ANKAR, MECOM, TBC1D32, ZNF680, SMG1P1, MINDY2, EXOC5, ZDHHC15, MRPL42, RP11-169L17.3, RP11-1264N5.1, SLC10A7, RNF152
